# PMC3324133 F1

Organism: Homo sapiens
Source: Enrichr library PFOCR Pathways 2023
Set type: genes read from a pathway figure of a published paper
Resource: https://pfocr.wikipathways.org/

Genes (9):
IGF2, IGF1, EIF4E, MTOR, CAMKK2, BAD, INSR, IGF1R, STAT3

Study: PMC3324133
